Organism: Homo sapiens
Source: Enrichr library lncHUB lncRNA Co-Expression
Set type: genes whose expression correlates most with the named gene across public RNA-seq samples
Resource: https://amp.pharm.mssm.edu/lnchub/

Genes (100):
ACTR3C ADAM20 ADAMTS9 ALMS1 ALPK2 ANKAR ANKRD36 ANKRD36B ASB18 ATM BLTP1 C11orf65 CC2D2B CCDC144NL CCDC7 CDH6 CHD9 CPLANE1 DCHS2 DGKH DNAH11 DNAH7 DOCK4 ELOA2 ELOA3BP
ELOA3DP ELOA3P FAT3 FAT4 FBXL13 FSIP2 GLIPR1L1 H2BC14 HAVCR1 IGSF10 IL5 INTU KANSL1L KIAA0825 LRRC41 MBD5 MON2 MTX3 MYO9A MYOCOS ODAD2 OR10D3 OR12D3 OR2D2 OR2T11
OR2T2 OR2T35 OR6A2 OR8B4 OR8B8 PDE10A PIAS2 POU5F2 PREX2 PRSS37 RPGRIP1L SHPRH SLC4A7 SLC60A2 ST7 STXBP4 SYNE1 TAS2R13 TAS2R19 TAS2R20 TAS2R3 TAS2R30 TAS2R31 TAS2R4 TAS2R43
TAS2R46 TAS2R50 TEX47 TSHZ2 USP17L2 USP17L7 USP45 VPS13A VPS13B WDFY3 WDPCP WDR74 ZBTB20 ZFHX4 ZNF124 ZNF248 ZNF286A ZNF407 ZNF451 ZNF460 ZNF462 ZNF483 ZNF484 ZNF546 ZNF611

Gene set: NLGN1-AS1
